hereditary breast ovarian cancer syndrome
Caenorhabditis elegans, Alliance of Genome Resources disease annotations

A syndrome characterized by the higher than normal tendency associated with BRCA1 and BRCA2 to develop breast and ovarian cancers in genetically related families.

Identifier: DOID:5683
Synonyms: BRCA1- and BRCA2-associated hereditary breast and ovarian cancer; breast and/or ovarian cancer; breast and ovarian cancer syndrome; BROVCA1; BROVCA2; BROVCA3
Parent terms: is a autosomal dominant disease; is a breast cancer; is a ovarian cancer; is a Hereditary Neoplastic Syndromes
Evidence codes: IEA electronic annotation

Associated genes (2):
- brc-1 (Breast cancer type 1 susceptibility protein homolog;RING-type E3 ubiquitin transferase BRCA1): implicated via orthology, IEA based on BRCA1 (Hsa)
- rfs-1 (RAD51-like protein 1): implicated via orthology, IEA based on RAD51D (Hsa)
